Urtica dioica: curated Gene Ontology annotations
Source: UniProt-GOA
Evidence codes: IPI physical interaction

protein binding (molecular function, GO:0005515)
- UDA1 (Lectin/endochitinase 1): enables, IPI with UniProtKB:Q75760 PMID:23454641
